# platelet degranulation

Organism: Canis lupus familiaris
Source: Gene Ontology annotations
Aspect: biological process
Evidence codes: IEA electronic annotation

The regulated exocytosis of secretory granules containing preformed mediators such as histamine and serotonin by a platelet.

Genes annotated directly (1):
- PLEK (pleckstrin): involved in, IEA

Further genes annotated to more specific terms (2):
SYK, FCER1G

Identifier: GO:0002576
Synonyms: platelet exocytosis
Parent terms: is a regulated exocytosis; is a establishment of localization in cell
Child terms with annotated genes: serotonin secretion by platelet (2)
